Organism: Homo sapiens
Source: Harmonizome dataset Pathway Commons Protein-Protein Interactions
Set type: interacting protein
Association: protein-protein associations from low-throughput or high-throughput protein-protein interaction data
Measurement: association by data aggregation

Genes (3):
APP ANKRD13C PRKACA

Gene list: PTGDR
prostaglandin D2 receptor (DP). This gene encodes a member of the guanine nucleotide-binding protein (G protein)-coupled receptor (GPCR) superfamily. The receptors are seven-pass transmembrane proteins that respond to extracellular cues and activate intracellular signal transduction pathways. This protein is reported to be a receptor for prostaglandin D2, which is a mediator of allergic inflammation and allergic airway inflammation in asthma. Alternative splicing results in multiple transcript variants. [provided by RefSeq, Jul 2013] (NCBI Entrez Gene Database, 5729)
Link: http://www.ncbi.nlm.nih.gov/gene/5729
